# THAP4 (THAP domain containing 4)

Organism: Homo sapiens
Source: ChEA3 tissue library, circulatory
Content: genes co-expressed with the factor in samples of this tissue

Co-expressed genes (300):
MRPL28, MRPS34, MCAT, MRPL38, SSNA1, BRMS1, KATNB1, LRFN4, DGCR6L, AAMP, MRPS2, RBM42, POLR2E, TSEN34, RPUSD1, PUSL1, AURKAIP1, RNF25, NELFB, UCK1, SLX9, CCNQ, FAM174C, PTGES2, SDHAF1,
SLC25A39, TMEM222, MYG1, GPS1, PMPCA, EOLA2, NUBP2, RNF126, ZDHHC12, ZMYND19, ADISSP, CCDC22, UBAC1, PUF60, CDC34, GNB2, DPH2, APRT, ERI3, PPCDC, CPTP, FPGS, TARBP2, MRPL12, HRAS,
NSMF, CD320, ESS2, WDR46, TMUB1, MIIP, GFER, ZNF511, TMEM177, PIN1, ATG4B, SPATA2L, ISOC2, ECE2, DEF8, LRWD1, EMC8, MRPL4, TSPAN17, STUB1, ENDOG, SAC3D1, GCAT, DOHH, SLC66A2,
BBLN, DNTTIP1, RITA1, C1orf159, PHB1, PAXX, MLST8, NDUFS8, EIF6, DECR2, ZFPL1, GRK6, PXMP2, RASSF7, ADRM1, NDUFV1, NDUFB11, SPR, SLC52A2, ZNF408, TUFM, SARS2, RPS6KA4, NOC4L, ARF5,
PPP2R1A, IMPDH1, SMYD5, NT5C3B, SLC25A10, SLC61A1, ECHS1, CHLSN, CCDC124, UBL4A, PPP1R16A, UQCRC1, BOP1, BSG, HGH1, UBE2J2, KTI12, PEX14, SPOUT1, SLC4A2, MAF1, PPP1CA, RAC3, ATAD3A, BCAT2,
SCO2, RALY, PEX10, PYCR3, MRGBP, ACD, CLPP, TRAP1, C8orf82, YDJC, TSR3, DRG2, CNIH2, SIRT6, NLE1, SLC66A1, TPRN, WRAP73, DDX56, CDK5, PSMD3, ERCC1, OVCA2, THOP1, GAS2L1,
ENKD1, ZGPAT, CEP131, CCDC137, IKBKG, DDX54, RNF220, BAD, NADK, DDX28, PPM1J, NELFE, INTS11, SMPD2, TRADD, PPAN, BCL7C, CHMP1A, B4GALT2, GPKOW, MDH2, LRRC14, HSPBP1, SURF1, HDHD5,
TRABD, MRPL11, OTUB1, E4F1, MRPL37, TMED1, KPTN, SLC27A4, MTX1, GFUS, GPATCH3, PRELID1, KCTD17, TEX264, AAR2, NOL12, MRPS12, DHX34, PSMD8, CXXC1, ATP6V0E2, RP11-343C2.11, WASH7P, RPUSD3, IDH3G,
PEMT, MBLAC1, SENP3, MTG1, NME2, CDK16, MAP2K2, PDXP, DCXR, STK11IP, BYSL, FBXL6, MACROD1, POLD2, NMRAL1, MECR, RCE1, YJU2, TBCB, R3HDM4, F12, RHOT2, ZNF446, ZNF787, SPINDOC,
CTU2, AUP1, POLRMT, IRAK1, R3HCC1, NAA10, SGTA, DCTPP1, ALG1, MRPL49, UNC119, AXIN1, TAF6L, SHARPIN, WRAP53, GLTPD2, WDR18, SLC39A3, NABP2, ZNHIT2, MIF, CPSF4, NAA80, DUS1L, TMEM54,
ABCF3, ELAC2, PIERCE1, RPS6KB2, SLC75A1, EMC9, TBL3, PAM16, EXOSC5, PPP5C, COMTD1, CYC1, GRHPR, ANTKMT, DDX49, SMARCB1, TUBG1, DDRGK1, NSFL1C, ATP5F1D, VPS4A, MAPK11, POMGNT2, TMEM11, MZT2B,
URM1, CENPT, ADAT3, FO538757.1, DUS2, IRF3, PSMB4, ATP6V0D1, FASTKD4, FLYWCH2, CHCHD2, RBM38, PRR7, ALKBH4, PRMT1, STK32C, SLC25A1, TEDC2, KAT5, ACADS, COMMD5, FDX2, ALYREF, TELO2, CHST10
